# positive regulation of neuron projection arborization (GO:0150012)

Organism: Homo sapiens
Source: miEAA, GO Annotations indirect mature

microRNAs (150):
hsa-let-7a-5p hsa-let-7b-5p hsa-let-7c-3p hsa-let-7c-5p hsa-let-7d-5p hsa-let-7e-5p hsa-let-7f-5p hsa-let-7g-5p hsa-let-7i-5p hsa-miR-103a-3p hsa-miR-10a-5p hsa-miR-10b-5p hsa-miR-124-3p hsa-miR-1245a hsa-miR-1247-5p hsa-miR-1250-3p hsa-miR-125b-5p hsa-miR-126-5p hsa-miR-1277-5p hsa-miR-129-5p hsa-miR-1294 hsa-miR-136-3p hsa-miR-1470 hsa-miR-153-5p hsa-miR-154-3p
hsa-miR-154-5p hsa-miR-155-5p hsa-miR-16-5p hsa-miR-17-3p hsa-miR-1827 hsa-miR-183-3p hsa-miR-186-5p hsa-miR-190a-3p hsa-miR-1910-3p hsa-miR-192-5p hsa-miR-199a-5p hsa-miR-202-3p hsa-miR-203a-3p hsa-miR-204-5p hsa-miR-20b-3p hsa-miR-21-5p hsa-miR-2114-5p hsa-miR-215-5p hsa-miR-218-5p hsa-miR-221-3p hsa-miR-24-3p hsa-miR-2467-3p hsa-miR-2467-5p hsa-miR-26a-5p hsa-miR-26b-5p
hsa-miR-29c-3p hsa-miR-30a-5p hsa-miR-3188 hsa-miR-320a-3p hsa-miR-324-3p hsa-miR-331-5p hsa-miR-339-5p hsa-miR-33a-3p hsa-miR-3612 hsa-miR-3613-3p hsa-miR-3664-3p hsa-miR-3688-5p hsa-miR-374a-5p hsa-miR-375-3p hsa-miR-377-5p hsa-miR-378a-3p hsa-miR-3919 hsa-miR-3924 hsa-miR-3975 hsa-miR-3978 hsa-miR-4257 hsa-miR-4267 hsa-miR-4268 hsa-miR-4307 hsa-miR-4316
hsa-miR-4427 hsa-miR-4433a-3p hsa-miR-4452 hsa-miR-4458 hsa-miR-4469 hsa-miR-4471 hsa-miR-449b-3p hsa-miR-4500 hsa-miR-455-3p hsa-miR-4635 hsa-miR-4641 hsa-miR-4649-3p hsa-miR-4667-3p hsa-miR-4668-5p hsa-miR-4677-3p hsa-miR-4678 hsa-miR-4680-3p hsa-miR-4695-5p hsa-miR-4756-3p hsa-miR-4762-3p hsa-miR-4768-3p hsa-miR-4795-3p hsa-miR-484 hsa-miR-485-5p hsa-miR-487b-3p
hsa-miR-493-3p hsa-miR-5002-3p hsa-miR-5011-5p hsa-miR-516a-3p hsa-miR-5187-3p hsa-miR-526b-5p hsa-miR-5588-3p hsa-miR-5692a hsa-miR-578 hsa-miR-589-3p hsa-miR-6083 hsa-miR-6086 hsa-miR-615-3p hsa-miR-618 hsa-miR-624-3p hsa-miR-6499-3p hsa-miR-650 hsa-miR-6511a-5p hsa-miR-6513-3p hsa-miR-6516-5p hsa-miR-655-5p hsa-miR-665 hsa-miR-6732-3p hsa-miR-6736-3p hsa-miR-6750-5p
hsa-miR-6758-5p hsa-miR-6760-3p hsa-miR-6793-3p hsa-miR-6804-3p hsa-miR-6807-5p hsa-miR-6822-5p hsa-miR-6830-5p hsa-miR-6835-3p hsa-miR-6840-3p hsa-miR-6843-3p hsa-miR-6848-3p hsa-miR-6856-5p hsa-miR-6884-5p hsa-miR-7113-3p hsa-miR-7155-3p hsa-miR-744-5p hsa-miR-7850-5p hsa-miR-7977 hsa-miR-8059 hsa-miR-8079 hsa-miR-885-3p hsa-miR-891a-3p hsa-miR-92a-3p hsa-miR-93-5p hsa-miR-98-5p
